# anterograde dendritic transport

Organism: Homo sapiens
Source: SynGO expert annotations, shown on human orthologs

Genes annotated directly (4):
- FLOT2 (flotillin 2): (Cultured neurons, Genetic transformation, RNAi / shRNA, Over-expression, Confocal) PMID 27993509
- KIF1A (kinesin family member 1A): (Cultured neurons, Over-expression, RNAi / shRNA, Confocal, IP + WB/MSMS) PMID 30021165
- KIF3A (kinesin family member 3A): (Intact tissue, Cultured neurons, Over-expression, Antagonist / agonist, Antibody, Confocal, IP + WB/MSMS, Western blot) PMID 26335646
- RAB17 (RAB17, member RAS oncogene family): (Cultured neurons, Over-expression, Confocal) PMID 24895134

Further genes annotated to more specific terms (5):
- KIF17 (kinesin family member 17)
- KIF3B (kinesin family member 3B)
- KIF5A (kinesin family member 5A)
- KIFAP3 (kinesin associated protein 3)
- SEPTIN9 (septin 9)

Identifier: GO:0098937
Parent terms: under dendritic transport
Child terms with annotated genes: anterograde dendritic transport of neurotransmitter receptor complex (6)
